Gene list: 2-Propenamide, 2-cyano-3-(3,4-dihydroxy-5-nitrophenyl)-N,N-diethyl- CTD 00002756
Species: Homo sapiens
Database: Enrichr library DSigDB
Set type: genes related to a drug: targets, kinase assay hits, perturbation signatures and literature links
Resource: http://tanlab.ucdenver.edu/DSigDB/DSigDBv1.0/

Genes (11):
COMT HSPB1 NFE2L2 POLK SNCA UGT1A1 UGT1A10 UGT1A3 UGT1A7 UGT1A8 UGT1A9
